Organism: Homo sapiens
Source: Enrichr library Rummagene transcription factors
Set type: gene sets mined from supplementary tables of open-access papers
Resource: https://rummagene.com/

Genes (46):
MRC2, STC1, PPP2R2B, CITED2, CMKLR2, ZEB2, THBS1, OSBPL6, RGS4, TBC1D4, TTLL7, SNAI1, FABP4, P3H2, GATA2, CACNA2D1, AKR1C3, OTULINL, AKR1C1, SYDE2, SPARC, PYGL, AKR1C4, SYNM, TNFSF10,
CSF1, MAMDC2, CYTIP, IL6, MACIR, ITPR2, LIMCH1, ABCB6, HMOX1, AKR1C2, GJA1, G6PD, MGP, CTSD, HEG1, CDON, EPHX1, ANPEP, AKR1B1, SPECC1, OSGIN1

Gene list: PMC6122955-elife-33947-supp2.xlsx-HNF1A Repressed survival-HNF1A-downregulated Genes Association Between Gene Expression And Survival In TCGA PAAD Tumors - Related To Figure 7-Figure Supplement 1B HNF1A
Study: PMC6122955
